PTPN6
Homo sapiens, Harmonizome dataset DEPOD Substrates of Phosphatases

protein tyrosine phosphatase, non-receptor type 6. The protein encoded by this gene is a member of the protein tyrosine phosphatase (PTP) family. PTPs are known to be signaling molecules that regulate a variety of cellular processes including cell growth, differentiation, mitotic cycle, and oncogenic transformation. N-terminal part of this PTP contains two tandem Src homolog (SH2) domains, which act as protein phospho-tyrosine binding domains, and mediate the interaction of this PTP with its substrates. This PTP is expressed primarily in hematopoietic cells, and functions as an important regulator of multiple signaling pathways in hematopoietic cells. This PTP has been shown to interact with, and dephosphorylate a wide spectrum of phospho-proteins involved in hematopoietic cell signaling. Multiple alternatively spliced variants of this gene, which encode distinct isoforms, have been reported. [provided by RefSeq, Jul 2008] (NCBI Entrez Gene Database, 5777)

Link: http://www.koehn.embl.de/depod/showp.php?gene=PTPN6
Set type: phosphatase
Association: substrate-phosphatase associations from curation of literature and protein informatics databases
Measurement: association by data aggregation

Genes (19):
ACTN1, CASP8, CD22, CD33, CTNND1, EGFR, ESR1, GAB2, HOXA10, JAK2, KDR, KIT, LCK, LYN, NFAT5, NOS1, NTRK1, ROS1, SRC
